Organism: Danio rerio
Source: Gene Ontology annotations
Aspect: molecular function
Further genes annotated only to more specific terms: 936
Evidence codes: IBA biological aspect of ancestor; IDA direct assay; IEA electronic annotation; ISS sequence or structural similarity; TAS traceable author statement

Genes annotated directly (4):
- itgb1a (integrin subunit beta 1a): enables, TAS PMID:27780917
- tnfrsf1b: enables, TAS PMID:25416946
- vmn2r1: enables, IDA PMID:24048853
- erbb3b: enables, ISS

Genes annotated directly: enables, IEA (60):
- grin3ba
- ogfr2
- antxr1d (ANTXR cell adhesion molecule 1d)
- btla (B and T lymphocyte associated)
- antxr1c (ANTXR cell adhesion molecule 1c)
- grid1a
- ogfrl1 (opioid growth factor receptor-like 1)
- grik3
- antxr1b (ANTXR cell adhesion molecule 1b)
- chrm3b
- vdrb
- pparaa
- cd7al (cd7 antigen-like)
- grin3bb
- pdgfrb
- grik6
- ogfr1
- grik2
- si:ch211-251b21.1 (si:ch211-251b21.1)
- grin2db
- grin2cb
- grik1b
- tgfbr2b
- grid1b
- gria4b
- grin2ba
- notch1a
- antxr1a (ANTXR cell adhesion molecule 1a)
- tnfrsf19
- gria3a
- gfra1a
- grik5
- vdra
- notch2
- grin2aa
- grik4
- notch1b
- tgfbr2l (transforming growth factor beta receptor-like)
- pparda
- ogfr
- antxr2b (ANTXR cell adhesion molecule 2b)
- grid2
- stra6l (STRA6-like)
- grin2da
- stra6
- grin3a
- fzd4
- gria2a
- grin2ca
- edar
- grik1a
- chrm3a
- atp6ap2 (ATPase H+ transporting accessory protein 2)
- grin1a
- si:ch211-264f5.8 (si:ch211-264f5.8)
- grin2bb
- grin2ab
- gria3b
- gria2b
- si:ch211-165d12.4 (si:ch211-165d12.4)

Genes annotated directly: enables, IBA (57):
- adipor1a
- amot (angiomotin)
- cd180 (CD180 molecule)
- cd2 (CD2 molecule)
- cd58 (CD58 molecule)
- chadla (chondroadherin like a)
- chadlb (chondroadherin like b)
- cysltr2a
- cysltr3
- dcbld1 (discoidin, CUB and LCCL domain containing 1)
- dcbld2 (discoidin, CUB and LCCL domain containing 2)
- elfn1a (extracellular leucine rich repeat and fibronectin type III domain containing 1a)
- f8 (coagulation factor VIII, procoagulant component)
- igfals (insulin like growth factor binding protein, acid labile subunit)
- itga1 (integrin subunit alpha 1)
- itga10 (integrin subunit alpha 10)
- itga11a (integrin subunit alpha 11a)
- itga11b (integrin subunit alpha 11b)
- itga2.2 (integrin subunit alpha 2, tandem duplicate 2)
- itga2.3
- itga3a (integrin subunit alpha 3a)
- itga6l (integrin, alpha 6, like)
- itga8 (integrin subunit alpha 8)
- itga9 (integrin subunit alpha 9)
- itgae.2 (integrin subunit alpha E, tandem duplicate 2)
- lgr4
- lingo1b (leucine rich repeat and Ig domain containing 1b)
- lrrc3 (leucine rich repeat containing 3)
- lrrc3b (leucine rich repeat containing 3B)
- lrrc3ca (leucine rich repeat containing 3Ca)
- lrrn3b (leucine rich repeat neuronal 3b)
- lrrtm1 (leucine rich repeat transmembrane neuronal 1)
- lrrtm4l2 (leucine rich repeat transmembrane neuronal 4 like 2)
- nlgn3a (neuroligin 3a)
- nlgn3b (neuroligin 3b)
- nrros (negative regulator of reactive oxygen species)
- oxgr1a.2
- oxgr1a.3
- paqr5a
- paqr5b
- paqr6
- paqr9
- rtbdn (retbindin)
- si:ch211-132g1.4 (si:ch211-132g1.4)
- si:ch211-180f4.1 (si:ch211-180f4.1)
- si:ch73-361p23.3 (si:ch73-361p23.3)
- si:dkey-11f4.16 (si:dkey-11f4.16)
- si:dkey-216e24.9 (si:dkey-216e24.9)
- si:dkey-34d22.1 (si:dkey-34d22.1)
- sigmar1
- tlr20.2
- tlr20f
- tlr21
- tlr5a
- tnfrsf9a
- tnfrsf9b
- tsku (tsukushi small leucine rich proteoglycan homolog (Xenopus laevis))

Genes annotated directly: enables, IEA; IBA (6):
gfra2a gfra2b gfra4b gfral grin1b si:ch211-214p13.9

GO term: signaling receptor activity
Receiving a signal and transmitting it in the cell to initiate a change in cell activity. A signal is a physical entity or change in state that is used to transfer information in order to trigger a response.
Identifier: GO:0038023
Synonyms: receptor activity involved in signal transduction; signalling receptor activity
Parent terms: is a molecular transducer activity
Child terms with annotated genes: peptide receptor activity (99); nuclear receptor activity (51); transmembrane signaling receptor activity (908); neurotrophin receptor activity (4); photoreceptor activity (17); coreceptor activity (8); protein-hormone receptor activity (11); neurotransmitter receptor activity (101); pattern recognition receptor activity (19); corticotropin-releasing hormone receptor activity (2); immune receptor activity (76)
